Organism: Homo sapiens
Source: miEAA, MNDR precursor

microRNAs (1):
- hsa-mir-23b

microRNA set: Diabetic cardiomyopathies
